Transcription factor: Mbd2 (methyl-CpG binding domain protein 2)
Species: Mus musculus
Database: TFLink, small-scale evidence

Targets (1):
- Oprd1 (opioid receptor, delta 1): inferred by curator [TRRUST]; PMID 12890683, 29087512
